Organism: Rattus norvegicus
Source: Gene Ontology annotations
Aspect: cellular component
Evidence codes: IBA biological aspect of ancestor; IEA electronic annotation; ISO sequence orthology

Genes annotated directly (2):
- Mlh1 (mutL homolog 1): part of, IBA; ISO
- Pms2 (PMS1 homolog 2, mismatch repair system component): part of, IBA; IEA; ISO

GO term: MutLalpha complex
A heterodimer involved in the recognition of base-base and small insertion/deletion mismatches. In human the complex consists of two subunits, MLH1 and PMS2.
Identifier: GO:0032389
Synonyms: MLH1/PMS2 complex; MutL-alpha complex
Parent terms: is a mismatch repair complex; is a nuclear protein-containing complex
